MLXIP (MLX interacting protein)
Homo sapiens, TFLink, small- and large-scale evidence

Targets (186):
ABCB7, ADAM23, AGA, AGAP3, AK8, AKAP1, AKAP11, ANKFY1, ARF3, ARRDC4, ARSJ, ASH2L, ASPH, ASXL1, ATF7, ATF7-NPFF, AXIN2, BCKDK, BLOC1S6, BTBD10, C6orf120, CAMKMT, CCDC85C, CCNC, CDC42BPB,
CDCA7, CFAP70, CHD9, CIAPIN1, CLIC1, CNPY4, COPB2, COQ9, COX11, CUL3, CXorf58, DALRD3, DARS1, DBR1, DCAF16, DENR, DNLZ, DRC4, DUSP8, DZIP1, EEF1A1, EFHC1, EIF5, ENTPD2, ERCC6L2,
ERG28, ERI2, ETFA, FBLN5, FBXL5, FOSB, FSIP1, FST, G0S2, GABARAPL1, GANAB, GAPDH, GINS2, GRK4, GTF2I, H3C1, HERC2, HES1, HILPDA, HMBS, HNRNPH3, HPF1, HSPBAP1, IREB2, IST1,
KCNAB2, KLF10, KLF11, LUC7L2, LY6G5C, MAD1L1, MAN2C1, MAP2K2, MAP2K7, MARCHF7, MATR3, MCEE, MDH2, MDM4, MID1IP1, MMS22L, MPHOSPH10, MPP2, MRPL15, MRPL57, MS4A13, MSH5, MTIF2, NANOS3, NCAPG,
NDUFA11, NFIB, NFKBIA, NFKBID, NHERF1, NOL9, NOP14, PACRGL, PARP9, PDE6B, PIR, PLBD1, PLEC, POLDIP3, POP7, PPP4R3B, PRDX1, PREPL, PRH1, PRR4, PRRC2B, PRRC2C, PSMD5, PSMF1, PTGES2,
PTPN4, RAB11A, RAB20, RCCD1, REXO5, RNF187, RNF32, RPL10A, RPL27A, RPS11, RPS2, RRP12, S1PR5, SEPTIN7, SIL1, SIPA1L1, SKA3, SLC15A4, SLC25A10, SLC25A13, SLC25A36, SLC25A45, SLC35B1, SLC49A4, SMIM7,
SPRY2, SRCAP, SRSF10, STAU1, STXBP4, STYXL1, SUPT5H, SYTL1, TAB3, TAF6, TAOK1, TAS1R1, TAS2R14, TEX9, TGOLN2, TIMM44, TIPIN, TMA16, TMEM209, TMEM38A, TMEM97, TRIM27, TRIOBP, TRIT1, TRMT9B,
TUBGCP5, TXNIP, UBR3, UHRF2, UNC45A, USP47, WDR27, WDR70, WDR73, ZBED11, ZNF821
